Transcription factor: ZNF804B (zinc finger protein 804B)
Species: Homo sapiens
Database: ChEA3, ARCHS4 co-expression library
Content: the 300 genes whose expression follows the factor's most closely across public RNA-seq samples

Co-expressed genes (300):
OR4C15, ZNF646P1, DNM1P17, ATP5F1AP8, MTCYBP9, DDX11L5, OR4A17P, SLC2AXP1, FTLP16, RPS3AP2, FLYWCH1P1, OR4K7P, TENT5D, DDX18P1, MAGEB6B, USP9YP13, UQCRC2P1, USP17L10, TRPC6P1, SIRPB3P, SNRPCP14, OR10Z1, SAGE2P, CBLL2, NPBWR2,
OR10H3, TARDBPP1, DNM1P46, USP41P, KRTAP24-1, OR4K6P, OR10J4, SLC26A7, MTND5P19, MROH3P, MTCYBP8, MAPRE1P3, KRT8P35, MTND5P18, MED6P1, IYD, FSD2, OR3A5P, MTCO2P18, ZNF273, SLC18A1, MTND5P7, SNHG33, BTBD8, TRAV15,
RPL13AP25, ZNF123P, RPL23AP56, CEP295NL, PIP5KL1, TSHR, OR13Z1P, TG, FKBP4P8, OR6S1, MTND2P22, MYH13, TPO, OR1A2, OR13F1, OR1L8, SAPCD2P4, NCAPGP2, GAD1, OR13C6P, FOXE1, DPH3P2, ESPNP, TUBB8P4, OR2S1P,
EDDM3DP, NUTM2B, LRRC34P2, IGHV3-63, OR8H1, MTND6P10, OR10G1P, OR7C2, LRP1B, TRIM17, PKHD1L1, CABYRP1, ELOA3BP, MTND6P2, CHORDC1, KCNC2, CNGA2, SLC22A20P, SLC26A4, HNRNPRP1, SCN2A, TTLL13, THRAP3P1, CNN2P10, PAX8,
VDAC1P12, APC, OR4T1P, SLCO1B7, HOXD12, FRG1HP, GPR25, OR7E145P, NMNAT1P1, GJA10, NXPH1, ELL2P1, DNM1P49, MTND5P29, ADAM20P1, PLEKHA3P1, KLK14, PSAT1P1, GAPDHP53, ANK2, FGF13, CTTNBP2, CSRNP3, RXFP3, KRT8P51,
SEC11B, SNRPGP11, P2RY4, DKC1, KALRN, CSMD1, OR2AI1P, ATP1B3P1, REXO1L6P, MIPOL1, CALHM4, RPAP2, IGLL4P, WTIP, TNRC18P1, KCNB1, OR10D3, NSF, PCLO, SLC16A14, OR52J2P, PGM5P2, SYNE1, NTM, SEPTIN14P24,
TMEM182, RIC3, RPL7AP14, MTND4P10, TARS3, DBF4P1, MTND3P17, ASTN2, MAP2, STK3, MTCO1P1, WDR87, ERC2, NLGN1, FREM3, REEP1, PDE8B, FOXR2, GRIN2B, TUT1, CLN5, SLC47A1P1, CA7, APOL4, GALNTL6,
GPR151, GXYLT1P4, CCER1, MGAT4C, B3GALNT2P1, NAP1L3, MESTP1, SEPHS1P1, KCNV2, VSTM2A, TMOD2, DLGAP2, WDR86, TPH2, HSBP1L1, UHRF2P1, OR11H2, MYT1L, NBEA, NTRK3, ADAMTSL3, MYH16, FMNL2, PLCB1, GOLGA8F,
OR7E106P, SRRM4, FSIP2, BLOC1S6, LYZL1, UNC13C, PLA2R1, FUT9, XKR4, FBXO15, UNC80, AHI1, SLC35G4, KRT18P48, THAP12P6, RUNDC3B, FRK, WWP1P1, ASB3, CYCSP2, REXO1L1P, INTU, CDCP2, TBCAP2, TMEM278,
MS4A4E, REG1CP, ERVW-2, MTND1P35, DOCK3, SLC44A5, ODF2L, PCDH19, B4GALNT2, MEF2C, MTATP6P4, GET1P1, OR51A2, PCDH11X, MAGI2, UBAP2L, GPRASP3P1, RIMS2, SLC9A6, WDPCP, MTND5P3, RGPD5, MTCO3P31, RGS12, SEPTIN14P21,
ZNF670-ZNF695, ATRNL1, ESCO1, TUBB4BP3, RGS8, PPFIA2, KIAA1328, DLG2, FAM135B, OR7E23P, OTUD7A, ZNF773, CCDC144A, TTC7B, CNKSR2, IGKV1OR2-2, ZBTB8B, EI24P3, RARRES2P3, KRT37, PCDHA4, NRXN3, CLVS1, CFAP69, DOP1A,
LSAMP, NAV3, SCN3A, OR11A1, ZEB2P1, PAK3, FAM228B, GLP1R, TRIM60, GRM5, OPRM1, LAMTOR3, CLIC4P1, GUCY1A2, ARHGEF9, ZBTB20, CAPS2, CSTP2, KPNA5, TAF1D, LRP2, NALCN, TMEM212, RIMS1, NEGR1
